Organism: Homo sapiens
Source: ChEA3 tissue library, pancreas
Content: genes co-expressed with the factor in samples of this tissue

Co-expressed genes (300):
ZNF43 RP11-432N13.2 ZNF92 NIFKP6 STPG2 ZNF208 RP11-62E14.2 OR8B7P RPL29P33 ZNF355P RP11-117N2.2 TAS1R1 WDR17 RP11-680E19.1 ZNF676 MSTN AC007318.5 RP11-340I6.5 RP11-160A9.3 TEKT3 ZNF708 ACTG1P19 EFCAB10 SNX27 MTND4P26
RP11-255H23.2 ST13P18 HSP90B3P DSCR8 AC078899.3 ZNF728 HIGD1AP14 ZNF91 RP11-484L7.1 ZNF729 QRSL1P3 ST13P5 HMGB3P14 NUS1P1 EEF1A1P5 RP4-814D15.2 RP11-561N12.2 PDE7B DBF4P1 RP11-345I18.4 EMILIN3 RP6-22P16.1 RP11-211G3.2 CDR1 ZNF107
ST13P4 ACSM6 ZNF727 SRMP2 DTWD2 ZNF98 RP5-1021I20.4 C6orf163 CTD-2116N17.1 GAPDHP2 CTB-50E14.5 ZNF736P1Y BNIP3P8 MTND5P29 TSPYL1 ADHFE1 TMEM14EP HNRNPA1P26 ICE1 CCNT2 CCSER1 RP11-359H18.2 ZNF680P1 RPL7P10 RP11-58A17.2
FCF1P5 PDXDC2P RNASE8 RPL7AP10 YBX1P3 RP11-47G4.1 HNRNPCP3 RP13-346H10.2 RP11-420A21.1 PTTG1P1 RP11-361A23.2 PIGPP2 CTB-88F18.2 PIGPP3 RP11-1082L8.1 TUBBP10 SLC25A15P2 CTC-250P20.1 GPATCH11P1 ZFRP1 GLUD2 SLC25A6P3 RP11-488L18.4 RP11-58H15.3 SPHAR
RP11-760D2.4 ZNF736P6Y RP11-101E19.8 RP5-1053E7.3 RP11-225N10.3 ZNF735 RP11-32B5.2 ZNF736P5Y RP11-162I7.2 RP11-57B24.2 RP11-10F11.2 RP11-182N22.7 RP11-791G16.4 PRDM5 ZNF732 NIFKP2 CTD-2119L1.1 RP11-293D9.2 RP1-319M7.2 RP11-341D18.6 RP11-813P10.2 TRDMT1 FKBP4P6 RPL23AP78 CHCHD3P3
RP5-837M10.1 IL2 UBE2CP1 RP11-203L2.3 RP11-88E18.1 CTB-1I21.2 OR10AE1P FAM8A3P ZNF725P AC013429.4 RPL23AP50 BEND3P2 RPL21P109 KLHL2P1 RP3-472M2.2 RPL21P129 EGFEM1P RP11-665C16.1 ZNF721 RP11-953B20.2 RPL21P47 RP4-607J2.1 CTD-3018O17.6 ST13P16 FAM220BP
RP11-317B3.2 METTL15P3 ADH5P2 RP11-557F20.2 CLIC1P1 HMGN2P28 CNOT7P2 CTD-2272G21.2 ST13P15 ELK2BP PRELID3BP10 RP11-214J9.1 RP11-274J15.2 RPL21P75 ZNF679 RP4-814D15.1 AC002519.6 RP11-569A2.2 MAGOH2P MTRNR2L4 BTBD10P2 SMARCE1P2 DMGDH RAP1AP LARP1P1
RP1-101G11.2 RNF19A RP11-959F10.5 MAPK6P2 RP11-372K20.1 RP11-81H14.3 MTND2P32 METTL24 ST13P21 RP11-136C24.1 HNRNPA1P66 ADH5P3 RP11-629O4.1 ZNF678 RP11-175B9.3 RP4-792G4.3 RP1-102G20.4 TMED11P CTD-2122P11.1 CYCSP23 RP11-56H16.1 CTD-2015H6.2 TPT1P14 AL356289.1 RP11-146N23.1
RP11-613H2.2 RP11-439L8.2 RP11-39C10.1 PDLIM1P1 ATP5PBP1 RP1-281H8.3 ENPP7P12 IPO7P1 NPM1P32 CTAGE14P RP11-340I6.6 POM121L14P ST13P3 RP11-204C16.4 HNRNPA1P7 ZNF595 ZNF849P ZNF733P RPS26P3 RP3-509I19.1 AC027612.1 RAP1BP3 RP11-454P7.1 NAP1L1P2 RPS4XP18
BTBD10P1 GDI2P1 NCOA2 RP11-114M5.1 ZNF479 RP5-933K21.2 TLK1P1 SPATA31G1 RP3-355L5.3 YWHAZP7 CTD-2571L23.9 SYNJ2BP-COX16 GLULP4 ZNF519P3 BNIP3P25 SLC2A3P4 RP11-365D23.4 ZNF100 CDC42P2 CTAGE15 RP11-73M18.11 HNRNPA1P23 RPL7P26 RP11-760D2.13 XXBAC-B562F10.12
HNRNPA1P57 ST13P10 FNBP1P1 GAPDHP76 ST13P13 RP11-430C7.2 VDAC2P1 RPL23AP18 KRASP1 RP11-608O8.2 PABPC1P1 RPL21P106 RPL5P14 PCDHGC5 RP11-32B5.1 RPL21P110 RPL23AP73 CDC42P5 CTD-2561J22.2 VPS26AP1 RP11-423F24.3 SF3A3P1 RP11-325E14.2 RP11-177C12.4 HERC2P10
RP11-112N19.1 ADAM7 RP11-11C20.1 OTULIN AC010412.1 AC022405.1 GGTLC2 SLC9C1 RGPD4 RPL7P45 PALM2AKAP2 RP3-399J4.1 ZNF638 ADGRE4P RP11-444J21.2 RPL21P66 EEF1A1P30 RPS27AP2 RPL21P103 RP11-19G24.1 RP11-536C10.12 MTND1P32 RBMXP1 RPL21P136 TTC23L

Transcription factor: ZNF737 (zinc finger protein 737)
